Module: intracellular transport (M147)
Species: Homo sapiens
Database: Blood transcription modules (Li and others, 2014)

Genes (17):
CEP120, CLINT1, EXOC1, G3BP2, NUP107, NUP133, PIK3C2A, PIKFYVE, PPP1R12A, RAD21, SEC63, SIRT1, SRP9, TMX1, VPS4B, ZFAND6, ZFYVE16
